MDS - Myelodysplastic syndrome_Bone marrow stem cell_GSE4619
Homo sapiens, Harmonizome dataset GEO Signatures of Differentially Expressed Genes for Diseases

Study: GSE4619
Link: http://www.ncbi.nlm.nih.gov/geo/query/acc.cgi?acc=GSE4619
Set type: disease perturbation
Association: gene-disease associations by differential expression of gene following disease perturbation
Measurement: gene expression by microarray

Increased expression (300):
LOC284950, ASZ1, LOC100507384, SLC3A1, HEXA-AS1, TRIM31, POU2F3, MRTFA, ALG11, HMGB4, LINC00543, DEPDC4, SPATA6L, LINC00606, SLC5A12, OR8G2P, PRO2949, SLC25A31, MCF2, FAM227B, DDX53, BPESC1, PLEKHH1, KCNJ2-AS1, IGF2BP2-AS1,
VENTXP1, DEFB114, ITGB4, PTH, ABCD2, TMEM207, DMGDH, IMPG1, TCF24, SLC6A14, LINC00558, PLPPR5, RGS7, C8orf34, ZNF750, GRIA1, ATOH7, KRTAP9-9, KCNT2, UNC5D, NRXN1, SPO11, MMP21, POU3F4, SH3BP2,
C4orf54, LOC100506379, PLCE1, LSM14B, LMO3, GPR39, UBE2U, LOC284661, LOC100132025, TFB2M, AGR3, LOC440896, GRIK1, ATRNL1, EQTN, PRO2012, C15orf32, DBF4B, UPP2, MYO1D, EBF2, LOC100505811, CNPY1, BMP7, ADAM30,
COL25A1, TTTY2, SLIT1, CFAP20DC, NPHS1, MUSK, UNC13C, PROCA1, PTK7, ATP2B2, TNRC6C, CCL19, FLJ13224, DYNC1LI1, FABP7, LOC100129620, LINC00161, PCDH15, ZNF740, GCC1, FAM9B, MATN3, LINC02603, OR10H2, RETSAT,
ST7-AS2, TRPC5, KNDC1, FLJ37035, LOC100505851, CABP2, GABRA5, TRIM64EP, LOC100506271, ETV7, MRPS11P1, LINC00189, LOC729307, SEMG2, LINC00474, NFIX, SBNO2, FAS-AS1, ARL14, TFG, RNF128, AP1AR, TPTE2P2, TRMT44, LAMA1,
C4orf36, LINC01148, COPS4, PRO0471, CASZ1, DHRS2, C9orf57, NTM, CRYBA2, MIRLET7BHG, GAGE3, SMTNL1, CSNK1G1, POPDC1-AS1, C9orf152, ZBTB8B, SLC25A41, ZNF497, OTX2, LOC100288721, DIRAS2, DNAH14, DKK3, DYDC1, ELMO3,
LOC283788, BTBD8, ANKRD30B, BAG4, ALDH3B1, UNC80, SDR9C7, SCEL, LOC154872, KRT7, PVR, AZGP1, LHX8, ABTB1, CTAGE11P, TMEM232, NKX2-2, IGF2BP1, SOWAHA, POU3F3, OR9A1P, FRK, FGGY, SPEM2, TRMT9B,
KCNK12, TP53AIP1, HOXD11, IQCF3, GPR22, LOC100507201, NPSA, DTHD1, LINC00662, DNAJB7, HTR2B, TTI2, ZNF674, WNT4, BRDT, LINC00327, RND1, VSX1, BDNF-AS, PWWP3B, TMOD4, TMEM242, IL4, ARGLU1-DT, PCDHA6,
ZFP14, ZNF221, POLR1HASP, LINC00347, FBP2, HOXB9, MT1M, LINC00639, PDIA2, C11orf40, LINC00587, VWA7, SLC19A3, AP2A1, GRIK3, DNALI1, DLL4, CLUL1, GAL3ST3, CARTPT, SFTPD, FKBP6, FLJ13744, TFAP2A, SPMAP1,
GLB1L2, LRATD1, AKR1C4, NPAS2, HNF4G, NOVA2, KRTAP9-3, TOX3, H2BW2, LOC100130232, MIR7-3HG, TMEM132B, NFE2L1, LINC01553, BRD7P3, GPD1, SMCR8, GNAT2, LINC00269, CNP, SLC13A1, HOXA11-AS, AKAP14, TEX11, SLCO1B1,
SALL1, DHX34, CYP4F11, GALR1, LOC283713, HPN, SIRT6, GARIN5B, UTP6, TOP1P2, MRGPRX1, MMP15, SLC5A8, HLA-DPA2, PATL1, DNASE1, MTHFS, ERCC6, LINC00620, AGAP11, EN1, PDE8B, AFP, PCDHB3, ARHGAP42,
PTPN2, CSRP3, AKAP4, C8G, C7orf57, LOC729291, SNORA71A, CLDN8, FRRS1, LOC497256, CCDC39, MINAR1, TMEM79, PAGE1, GSC2, ADAMTS13, LYZL4, RSBN1L, MST1R, CTAG2, P2RX7, SNORD8, PTPRZ1, SYN3, DACH2

Decreased expression (300):
PPP2R2C FAM66D ST8SIA1 SATB2 RPL9 PIH2 CLCA3P RNF180 SPATA22 RPS3A TMEM62 KRT222 LRIG3 SULT1E1 LOC401134 STK32A LOC100379224 POU6F2-AS2 FLJ20518 PEG10 ZIC2 IQCH CHRNA10 ZNF831 LOC100506999
NACA2 LOC100422737 LOC283214 CAPS2 LRRC38 GABRG1 ZNF718 FLJ37786 MGC4859 FBXL14 CCDC144A TRHDE CMKLR2 MEOX1 SCG3 FBXW8 LRTM3 CALB1 SLC26A4 NKAPL PPFIA4 TTC39A WDR86-AS1 FBXW10B LINC00661
ID2B SHCBP1L FAM43A FOXA1 OR2J2 TINAG CASD1 UGT2A3 RAB9BP1 CFTR LOC643711 MEOX2 SLC35G3 MCF2L2 GRM5 CHIAP2 HEXD LINC00158 CCDC160 GHRL LINC00102 HGSNAT EME2 IRF4 SIK2
LOC401098 MRTFB LINC00645 LINC00276 MPRIP GAFA3 COL20A1 ZNF154 LOC253573 PROX1-AS1 TAC1 OR2L2 DCAF4L2 SLC29A4 MAGEB2 ATP9B NOX5 ASMT ARHGEF4 ADAMTS5 PTGFR TMEM213 FAM86B3P TRIM62 CADPS
NUDT9P1 LOC100507419 CFAP97D1 HCN1 ZNF732 H2BC1 KCNH5 FETUB KLHL14 MCFD2 C2CD4A MTUS1 HUWE1 CHRD PLPPR1 FGF12 FBXL18 CNTN5 MAPK1IP1L GNAS ENTHD1 C8orf58 PABPC1 EEF1A1 KRT74
PKDREJ KIF25 LOC100507283 SAMD14 LOC283454 PDE6C SNHG28 RAX2 TNFSF12 SLC26A4-AS1 CFAP410 PCDHA9 C21orf91-OT1 NT5DC4 HGFAC WFS1 RPS15 KCNJ16 INMT LRIG1 LOC93463 UGT2B17 SSH1 OTUD7A LOC100506718
GPR176 RPH3AL DES ANKRD24 DSC1 FOXR2 DDX4 SHC2 ABCA12 NR2F2-AS1 RPL30 ANKRD37 TSC22D2 FOXJ2 CYGB SLC9A5 MYT1L OBSCN SERPINA10 VN1R3 VASN FXYD1 PKD1L1 PATJ HTATSF1P2
KLRC4 ZNF461 LOC100505776 IPPK LOC100130654 ALB SLC32A1 PLEKHM1 WWP2 SERTAD4-AS1 F7 LINC00564 RUBCN PCDH20 NEIL1 LOC100130428 PCDHB19P MAML3 LOC643659 ASB1 SUN3 CAPZA3 GRIK2 RPL39 DPP9
SOX3 RASGEF1C OXCT2 HYDIN RBP3 NPTX1 ANGPTL3 DENND2A RPL10A LOC283475 TEX12 TSGA10IP BAGE DPPA3 GATA6 ETV1 KIAA1661 LINC00226 MIR137HG CRHR2 ERVW-1 AHNAK2 PELI3 NTS LINC00607
AVIL SOST CELSR1 FN3KRP HR TPH1 INHBB CLDN1 ALDH1L1 LOC349160 MAN2C1 DKFZP547J222 N4BP2L1 SKIC2 RPL7 LOC284669 LOC100996671 GDAP1L1 LOC283140 PRTG KCNH7 ZNF483 SAMD4B CLCA4 AP3M2
WIF1 IFNA2 PTPRB RFX1 ERVH48-1 LOC139061 PTPRU IFNA8 PANX2 MAPT ANGPTL8 UNC13A PODN GPIHBP1 LOC286114 FOXK2 PACS2 RPS3 VASH1 FLJ11292 NCDN PRCD LOC100128281 KYAT1 CDHR3
KRT32 PLCXD3 NKAIN1 TMC3 CALCR AKR1D1 SKI PNPLA7 MICAL3 SPATC1 SNX31 LMF2 GYS2 LOC441025 ABCG8 DNAH1 RPL15 UGT3A1 LOC283270 CYP24A1 SEC14L3 RGS3 ZNF438 GAL3ST1 PFKFB2
